thyroid gland disease
Homo sapiens, Harmonizome dataset DISEASES Experimental Gene-Disease Association Evidence Scores

An endocrine system disease that is located_in the thyroid. (Human Disease Ontology, DOID_50)

Set type: disease
Association: gene-disease associations by integrating evidence from experimental studies
Measurement: genetic association by data aggregation from genome-wide association and other genetic association studies

Genes (34):
HLA-DPB1, MICA, GPR174, TSHR, HLA-A, FOXE1, SLAMF6, MICOS10, HLA-J, CAPZB, CHRNA9, MUC21, ABCF1, FCRL3, FGF7, FAM227B, RSBN1, SH2B3, ITPR3, ABO, RNASET2, VAV3, TG, C6orf15, BACH2,
PDE8B, ZBTB10, SACS, INSR, ASIC2, CTLA4, ZNF804B, C1QTNF6, MTF1
